Organism: Mus musculus
Source: miEAA, miRWalk GO mature

microRNAs (63):
- mmu-let-7b-5p
- mmu-miR-106b-5p
- mmu-miR-10a-5p
- mmu-miR-122-5p
- mmu-miR-124-3p
- mmu-miR-125b-5p
- mmu-miR-126a-3p
- mmu-miR-126a-5p
- mmu-miR-133a-3p
- mmu-miR-135a-5p
- mmu-miR-136-5p
- mmu-miR-140-5p
- mmu-miR-145a-5p
- mmu-miR-146a-5p
- mmu-miR-149-5p
- mmu-miR-155-5p
- mmu-miR-15a-5p
- mmu-miR-16-5p
- mmu-miR-17-5p
- mmu-miR-181a-5p
- mmu-miR-181b-5p
- mmu-miR-18a-5p
- mmu-miR-190a-5p
- mmu-miR-19b-3p
- mmu-miR-203-3p
- mmu-miR-205-5p
- mmu-miR-20a-5p
- mmu-miR-210-3p
- mmu-miR-214-3p
- mmu-miR-216a-5p
- mmu-miR-217-5p
- mmu-miR-21a-5p
- mmu-miR-221-3p
- mmu-miR-223-3p
- mmu-miR-23b-3p
- mmu-miR-24-3p
- mmu-miR-26a-5p
- mmu-miR-26b-5p
- mmu-miR-27a-3p
- mmu-miR-27b-3p
- mmu-miR-297a-5p
- mmu-miR-298-5p
- mmu-miR-29b-3p
- mmu-miR-301b-3p
- mmu-miR-30a-5p
- mmu-miR-30e-5p
- mmu-miR-31-5p
- mmu-miR-324-3p
- mmu-miR-326-3p
- mmu-miR-340-5p
- mmu-miR-34b-5p
- mmu-miR-351-5p
- mmu-miR-362-5p
- mmu-miR-425-5p
- mmu-miR-451a
- mmu-mir-483
- mmu-miR-486a-5p
- mmu-miR-503-5p
- mmu-miR-541-5p
- mmu-miR-758-3p
- mmu-miR-7b-5p
- mmu-miR-9-5p
- mmu-miR-92a-3p

microRNA set: GO0006917 induction of apoptosis
